GO term: vacuolar protein processing
Species: Candida tropicalis MYA-3404
Database: Gene Ontology annotations
Description: Protein processing that takes place in the vacuole. Most protein processing in the vacuole represents proteolytic cleavage of precursors to form active enzymes.
Identifier: GO:0006624
Parent terms: is a protein processing
Aspect: biological process
Evidence codes: IEA electronic annotation

Genes annotated directly (1):
- VPS34 (phosphatidylinositol 3-kinase): acts upstream of or within, IEA
